Organism: Homo sapiens
Source: Rat Genome Database disease ontology annotations
Evidence codes: EXP inferred from experiment; IAGP association of genotype and phenotype

Genes annotated directly (7):
- ATXN2 (ataxin 2): IAGP from ClinVar PMID:25741868
- OSBPL9 (oxysterol binding protein like 9): IAGP from ClinVar PMID:25741868
- RHPN2 (rhophilin Rho GTPase binding protein 2): IAGP from ClinVar PMID:25741868
- RORB (RAR related orphan receptor B): IAGP from ClinVar PMID:25741868
- SEMA5A (semaphorin 5A): IAGP from ClinVar PMID:25741868
- ST3GAL5 (ST3 beta-galactoside alpha-2,3-sialyltransferase 5): EXP from CTD; IAGP from ClinVar; IAGP from OMIM; 8 more
- STXBP1 (syntaxin binding protein 1): IAGP from ClinVar; IAGP from ClinVar PMID:18414213; IAGP from ClinVar PMID:19557857; 6 more

Disease: salt and pepper syndrome
A syndrome characterized by severe intellectual disability, epilepsy, scoliosis, choreoathetosis, dysmorphic facial features and altered dermal pigmentation that has material basis in homozygous or compound heterozygous mutation in the SIAT9 gene on chromosome 2p11.2.
Identifier: DOID:0060470
Synonyms: Amish infantile epilepsy syndrome; GM3 Synthase Deficiency; INFANTILE EPILEPSY SYNDROME; infantile-onset symptomatic epilepsy syndrome; salt & pepper syndrome; SALT AND PEPPER DEVELOPMENTAL REGRESSION SYNDROME
Parent terms: is a autosomal recessive disease; is a epilepsy; is a syndrome
